Organism: Rattus norvegicus
Source: TISSUES (Jensen lab), knowledge channel; confidence from 1 to 5
Aspect: BrendaTissueOBO

Genes annotated directly: confidence 4, UniProtKB-RC (783):
Pfkfb4, Dclre1c, Spata21, Btbd9, Adad1, Dnali1, Dcakd, Cdv3, Txndc2, Rnf166, Csnk1g3, Cenpu, Phf7, Dcun1d3, Tyw2, Sycp1, Nup93, Fam161a, Taf6, Nmt1, Emc10, Rnls, Unc45a, Spag4, Ccdc116,
Odf2, Letm1, Dlat, Prss54, Tprn, Trim69, Inha, Pcgf6, Glmp, Qars1, Mef2a, Ggps1, Tut1, Gatm, Tekt2, Dnaaf4, Klhl36, Fbxo43, Rnf138, Mrpl9, Dcaf8, Trmt61a, Zfp90, Tf, Clasrp,
Efcab11, Dnaaf1, Ak8, Nkap, Slc2a8, Tex44, Cdc50a, Itm2c, Prm1, Sgms1, Flacc1, Tmem81, Lpcat2b, Uimc1, Phkg2, Ppef1, Exosc9, Hsp90ab1, Cfap206, Saxol1, Kif18b, Lrrc63, Eif3d, Mns1, Nuf2,
Lancl1, Dph6, Snph, Yipf2, Tmem43, Tbccd1, Fhip1b, Tars1, Cfap300, Mef2d, Npl, Ufl1, Daw1, Rnf167, Abcf3, Hspa2, Echdc1, Ccdc33, Maged1, Spmap2, Gfpt1, Mas1, Nr0b1, Fabp9, Marcksl1,
Secisbp2, Spaca9, Slc25a37, Ndufaf3, Ptpn2, Mgat4d, Rmdn3, Cdkn2aip, Oxr1, Dnm1l, Cog6, Srr, Khdrbs3, Pycr2, Spag1, Calm1, Tex29, Aqp8, Spns1, Ggt1, Nrdc, Ldhc, Tesk1, Cs, C11h3orf38,
Ctsk, Sphk1, Tuba8, Prune1, Fbxo25, Carmil3, Cyp2a1, Gle1, Hsp90aa1, Art5, Kat8, Mrpl24, Radx, Dmac2l, Actl9b, Trip13, Allc, Tbcel, Gng11, Timp2, Ap3m2, Hmox2, Ube2d2b, Phyhipl, Rab35,
Serpina1, Drc11l, Hnrnph2, Celf1, Lrrc41, Fbxo30, Spz1, Cldn5, Rbp1, Rnf10, Maco1, Rabepk, Coq8b, Klhl10, Xbp1, Zw10, 4933405O20Rikl, Cfap157, Proca1, Mak, Sec22a, Slc25a19, Leo1, Naga, Rnf34,
Cep70, Aptx, Lrrfip2, Gsto2, Far1, Desi2, Ftsj3, Cyp2u1, Eif4e, Tuba3a, Stx18, Cyb561d2, Cfap36, Rab8a, Thoc5, Zfp367, Deup1, Ctps2, Ssh3, Cep44, Sohlh2, Gimd1, Pdia6, Paip2, Letm2,
C1h11orf24, Ctdspl2, Fuz, Ccnl1, Tslig2, Cnot6, Fank1, Ptpn1, Dnai2, Smad5, Hsdl1, Nfatc2ip, Csnk1d, Dxo, Hcfc2, Rnf4, Prkd2, Ar, Gdpd1, Saxo4, Ficd, Spata19, Ccdc181, Fbp1, Bin2,
Zmynd10, Mageb16, Catsperd, Zc3h11d, Isg20l2, Ptov1, Ubap1, Map6, Usp28, Pde4b, Cd46, Calm3, Siral1, Ggn, Actl7b, Akap14, Vsig1, Ccdc184, Ctsh, Pdha2, Prss39, Glrx2, Fastkd2, Hsdl2, Testin,
Uqcrc2, Bpi, Optn, Hmgb2-2, Tekt4, Ptdss2, Glyr1, Sfmbt1, C9orf72, B3galnt1, Hagh, Samd4a, H1f7, Pdilt, Marchf11, Mvd, Lrrc34, Med24, Tmx2, Ccin, Cacybp, Nt5c3b, Drc1, Selenos, Slc48a1,
Lrrc55, Ssx2ip, Cby2, Ermard, Tuba1a, Mlst8, Pycr3, Adcy4, Srd5a2, Klhl7, Abhd6, Ttll10, Ccdc81, Cdc27, Tmem209, Tuba3b, Arl2bp, Ccdc146, Brix1, Smok, Mif4gd, Ltv1, Eef1g, P4ha1, Cep95,
Pctp, Slc30a3, Pla2g6, Zfand3, Rsph10b, Reep6, Ribc1, Clec2d2l3, Ppm1j, Sae1, Tex56p, Ccdc174, H3f3b, Sccpdh, Drc2, Imp4, Cln8, Cox6b2, Eef1d, Cep55, Spmip4, Stpg1, Narf, Ttc30a1, Atg3,
Trim17, Morf4l2, Abo, Spryd4, Spata32, Csnk1g1, Nbn, Ino80e, Psmf1, Trappc1, Cptp, Tmem106a, Tesmin, Spata6, Garin1b, Matcap1, Vezt, Gsto2-2, Dnajc2, Tdrd3, Spata6l, Aspa, Hao2, Cenpn, Zng1a,
Amhr2, Mdm4, Pde4a, Rnaseh2a, Atg7, Csnk1g2, Tnp1, Jam3, Ppp1r11, Ffar3, Aurkb, Odf4, Ribc2, Isca1, Oser1, Arf4, Rhbdd1, Lox, Ift38, Pnpla7, Ptges, Spice1, H3f3a, Gtf2h2, Dlec1,
Efcab3, Cpvl, Lix1l, Lpar3, Dusp18, Cenpq, Ift56, Ube2n, Retreg2, Lyar, Dhx40, Rab21, Ptpn9, Klhdc10, Kmt2d, Dusp15, Hexa, Tsga10ip, Phgdh, Hipk3, Crat, Dis3l, Spata31f3, Drc9, Mfap3l,
Msh5, Slc33a2, Rpusd4, Klhl12, Slc35g3, Rnf2, Tnfaip8l2, Lin7a, Dclre1b, Ap1m1, Tm9sf4, Usp7, Spdl1, Pias2, Pomk, Clp1, Ctu2, Nubp2, Cdkl2, Dync2li1, Cep43, Cct4, Maip1, Mettl6, Katnal1,
Tbrg4, Slc16a6, Nup54, Majin, Spdya, Ube2d3, Slc39a3, Pmfbp1, Ip6k1, Lca5, Egln2, C2h1orf56, Sanbr, Lap3, Pde4d, Cask, Aqp9, Pacc1, Adprh, Cacul1, Cyb5r2, Katnal1-2, Eif3el1, Septin11, Irgc,
Cep57l1, Ppp2r2b, Gpx4, Spata2, Ankrd46, Ift54, Syce1, Atp1b1, Bcl2l14, Ropn1, Cep57, Rnps1, Spem2, Plscr3, Bod1, Tbl3, Stx6, Lrp2bp, Mief1, Shoc2, Ddx1, Dnai4, Spam1, Hspa1l, Nup50,
Usp2, Ptdss1, Shbg, Arl13a, Fbxo9, Stam2, Izumo1, Osr2, Jakmip1, Mcmdc2, Itgbl1, Fam24a, Lep, Eno1, Herpud2, Prxl2a, Pi4k2b, Fbxo7, Ttll9, Slc29a1, Rnf146, Lrrc56, Anks3, Nup85, Lin54,
Wipi2, Ubqlnl, Sdad1, Septin12, Tekt3, Smcp, Meiob, Aldh1a2, Capza3, Mtm1, Cdc73, Ppp2r2d, Ccdc172, Pmpcb, Cimap2, Dedd, Rpap3, Pwwp3a, Cdyl, Tfrc, Adam5, Psmd2, Wdr5b, Crbn, Cyb561a3,
Itpripl1, Hsp90aa1-ps17, Pfn4, Pde4c, Mrpl40, Tcea2, Fam187a, Tex19.1, Tmem184a, Fam149b1, Igf1, Poll, Abhd18, Ccna1, Abraxas1, Rhbdd3, Arhgap29, Ngly1, Acrbp, Crem, Kdm4d, Tti2, Abhd17b, Tmem147, Samm50,
Dpep3, Actrt1, Atl3, Sirt2, Dnaaf8, Phf10, Sf3a2, Dhps, Marchf10, Klhdc3, Ddx39a, Tsga10, Zfp110, Psap, Tada3, Tesk2, Rexo5, Cdca3, Ssrp1, N4bp2l2, Ttc23, Trap1, Nhej1, Slc39a9, Gdap2,
Bloc1s6, Akt1, Tdrp, Ptpn20, St7l, Pofut4, Dnm3, Mgrn1, Tmem214, Cdk16, Nufip1, Kdm4e, Garin1a, Aqp11, Mapre3, Adam17, Miip, Sox6, Pde6h, Gpr160, Gstt4, Asns, Apobec4, Phospho2, Kif5b,
Rnf181, Pkib, Msh2, Odf1, Cyp17a1, Csde1, Slc36a3, Pgrmc2, Crabp1, Ppp3r2, Ggnbp1, Pomgnt1, Ddost, Atxn3, Ttc29, Ccdc61, Acr, Dpy30, Kctd7, Abhd16b, Polr3c, Cdk9, Insl6, Sf3b4, Chpt1,
Dctn2, Glb1l3, Ccdc63, Ubac1, Rnf44, Apba1, Drc10, B4galnt1, Cxxc5, Mical2, Psrc1, Pde12, Ndc1, Hnrnph1, Cdca8, Sord, Cimip2a, Ankrd61, Jmjd8, Spef2, Knstrn, M6pr, Tspan17, Spata1, Rfc2,
Kars1, Spacdr, Plk1, Tmem216, Rbm34, Pold2, Marchf7, Pdcl, Yod1, Zfp672, Eml1, G6pc3, Aplp2, Recql, C18h18orf54, Zfp385d, Ppp2r1b, Ireb2, Ints12, Fhl5, Park7, Dr1, Gnrhr, Brf2, Septin10,
Actl7a, Ints14, Eif3j, Cxcl16, Ip6k2, Cfap97, Txndc8, Pelo, Gsg1, Supt20h, Tfip11, Cct2, Tmem175, Larp7, Cct5, Hmgb2, Ptcd1, Cfap119, Prmt7, Hemgn, Pak2, Odad1, Tmed3, Ppp2r3c, Ubxn11,
Cdc20, Cyld, Smad2, Grwd1, Spata31, Rasd1, Dpcd, Tektl1, Gorab, Iqub, Oscp1, Cyren, Pnma1, Thop1, Slc33a1, Hgs, C19h16orf46, Dnai1, Lrrc18, Pcyt2, Rogdi, Zpbp2, Ift46, Hipk4, Mettl25b,
Tmem248, Tent5c, Bspry, Gpd2, Hmgcs2, Gmps, Jmjd6, Dalrd3, Akt2, Drc3, Tcp11, Slc41a3, Tmem232, Nudt18, Smg9, Cenpw, Cstpp1, Glyctk, Slfnl1, Gsta6, Klc3, Prkra, Tuba1c, Fbxo39, Gin1,
Morf4l1, Fen1, Pcsk4, Ttc39c, Mroh7, Sel1l2, Garin3, Mrs2, Penk, Ift80, Jpt1, Prpf38b, Cops4, Rffl, Sart1, Bok, Ppp3r1, Camk4, Cabs1, Crhr1, Rbm42, Catsper2, Nr2c1, Odc1, Eif2b1,
Tmc5, P3h4, Zbtb44, Rfx2, Hmgb1-2, Atp5pd, Acsbg2, Hyal3

Term: testis
A typically paired male reproductive gland that produces sperm and that in most mammals is contained within the scrotum at sexual maturity.
Identifier: BTO:0001363
Parent terms: is a male reproductive gland; is a gonad; is a internal male genital organ
